Gene set: superficial stratum of OB
Species: Mus musculus (genes given as human orthologs)
Database: Harmonizome dataset Allen Brain Atlas Adult Mouse Brain Tissue Gene Expression Profiles
Set type: tissue
Association: gene-tissue associations by differential expression of gene across tissues
Measurement: gene expression by in situ hybridization

High expression (1206):
CLDN5, ATP1A2, ALX3, SYAP1, SERPINE2, CYP2J2, NAV1, RGCC, FBLN2, PSME4, NRARP, NTN4, PTN, JAM2, ANKDD1B, EOMES, SPARCL1, LRP4, TMEM266, LNPEP, SALL1, ARVCF, C1QC, OR10W1, TRA2A,
ADCY8, FYB1, PIK3R1, EEPD1, APOLD1, MTOR, COL9A2, ADAMTS9, CCL11, CIMAP1C, CASP2, STOM, ISLR, IGFBP5, DYRK1B, HES5, DDX17, ITGA7, AMIGO1, SFRP5, LEMD2, HEYL, RAB20, FGD1, TSPAN15,
TXNRD3, SCYL2, PKNOX1, TNFRSF19, ANKRD34C, GJA1, SLC27A1, MMD2, FOXF2, SALL3, ASIC1, PRIM1, NTRK2, SELENOP, UBA7, JARID2, RNF181, CAND2, FURIN, WBP1, GAREM1, FILIP1L, ROM1, ANKRD60, LGR5,
GPSM1, HEY2, FSTL5, PYGO1, MAFF, ABCA1, ZNF729, AGBL5, CDHR1, PPP3CC, FAF2, WNT7A, FRZB, FRS2, LHFPL3, VSIG2, INHBA, DLX2, OGFOD2, FBXO22, MED9, LAMC1, MBOAT2, ZDHHC18, CNN3,
SCN10A, KCTD21, LCAT, KDM5C, CLIC1, RHOBTB3, KLF12, AKAP13, PRDM14, TCERG1L, CNTROB, MACROH2A2, OXSM, HEG1, TH, TTC28, CEP57L1, CACNG5, ATF5, CTBP2, PNRC2, APOOL, ZNF462, PPM1J, TMEM132D,
PEX11A, SDR42E1, CDC42SE1, P2RY12, ZNF385A, TMOD1, LRRC55, VTN, PRIMPOL, CALHM6, ZNF12, COL6A1, HOMER2, TMEM168, OTOP2, TREM2, CLPS, ADIPOQ, SCAMP2, ZNF775, CERS6, CNIH4, ZNF385B, RTL6, ILF3,
COL5A3, NPFFR2, GRIK3, ZEB2, MANSC4, OPHN1, STXBP3, RAB3B, PISD, GRIP1, NPAS4, CNTNAP4, FAM184A, NRSN1, C1QA, TP53INP2, TBX2, PCDH10, GRHL2, UTP18, LDB1, DEPTOR, COL24A1, KIFC3, B4GALNT2,
CCN2, SHANK2, PRSS23, CEBPE, FGF8, PTX4, CDH4, ILK, MAP3K1, ITGA6, NCF2, EVI5, BICC1, THBS2, NXPH1, PPIC, KMO, HAUS5, MYORG, FAM234B, ITGAV, TLE2, TNIP3, USP6NL, IL10RB,
WNT6, TKT, ABL2, PITPNM3, CSN2, PGM2, NRTN, RAPGEF3, GCNT1, ZNF839, RAF1, MFSD11, ANKRD52, XPNPEP1, SRSF2, S100A5, SEC24C, CXCR4, CLDN7, PCBP3, SNAPC4, KCNAB3, CEP63, NMB, STOX2,
GATA2, MRGPRG, STRBP, DCHS1, NPVF, XRCC1, ODAM, SEMA6A, EPOR, SSC5D, LUC7L2, SLC30A10, VAMP7, TAF3, LRRC1, BPIFB4, CLK4, PPFIBP1, TMEM229A, DERL3, SEBOX, LACC1, PM20D1, INPP5J, ZBTB38,
ISY1-RAB43, FAM20C, PRCC, TICAM2, TAF15, ITM2A, TTPAL, SOX30, C1orf198, PLP2, NUDT16, GNAI3, HOXC12, ZNF598, CCR3, ASIC4, MLST8, GMNC, PRKAA2, KPNA7, PKN2, LHFPL6, EVX1, XRCC3, KANK3,
LANCL3, ATP8B2, PCDHB15, ZNF865, HEXB, SP8, RNF183, FAM124A, VEGFA, RBM5, PLEKHA1, HADH, CPA6, CACNG2, PTPRO, SOS2, LAMA3, SPIDR, MCOLN3, OSGIN1, PLPPR5, RIPOR1, PDSS1, ARID3B, CCDC88A,
FAM171B, DDX6, PCDHGC4, CSDC2, RRAGD, ROBO4, BMF, SPHK2, OR1Q1, LY6G5C, TXLNB, SASH1, SLC2A1, APC, ZFP36L2, SLC30A2, FAT3, TNPO1, FLT1, DNTT, ABAT, PLEKHA5, LGR6, PLAT, CCDC181,
KIAA0513, PRSS46P, BEST2, CHML, BBC3, PACSIN2, PWP1, SEMA6C, TULP3, SCGN, TRH, SSB, HYCC1, CACNA1D, RASA2, OMP, GALNTL6, MBD2, C11orf65, SYNPR, FAM135A, PLA2G4B, UNK, CARNMT1, ITGB1,
NFKBIL1, EPAS1, SLAMF7, B2M, PREP, OR4D6, ZKSCAN5, MARVELD1, FCGR2A, BYSL, CDKN1A, TNN, ADORA2B, RGSL1, LYSMD4, MGME1, SYDE1, GYPC, FKBP5, TMCO6, PLA2G4E, ZNF516, SNTB1, TEAD4, KCND3,
SIPA1L1, ABHD4, VSIG8, CIZ1, KCNJ10, FGR, ABCD3, ZNF664, AMZ1, TBX3, CDCP1, MITF, SMARCD1, CHMP2B, PRSS16, CHST15, CDT1, ZNF14, DENND2B, FMOD, HTATIP2, RBM20, KIF2A, GCGR, SOX4,
ZMYM4, NCKAP1L, ISX, INPPL1, OSR2, QTGAL, CMIP, HMGN1, DOLPP1, LRCH2, KIF26B, TMEM176B, VHL, NET1, TM6SF1, CLVS1, FOSB, NDNF, CXCR1, PACSIN3, RHBDL3, RASA3, TFE3, FN1, TBX6,
SEMA3G, C18orf54, DNAJC4, TRDN, TNFAIP8, OSBP, TM9SF4, NFXL1, PDX1, GAPT, DLGAP4, CD68, PCDHGA12, CCDC12, ACVR2B, ZNF608, PIK3R3, TSACC, SCUBE1, TREML1, ART1, MYOD1, SPOP, KIRREL3, PRSS57,
BSDC1, PLPP7, SFRP2, WRAP53, SLC7A2, TSHZ1, RSBN1, CD2AP, SAG, NAB1, RAMP2, SLC20A1, SPRY4, RASA4, RSPH6A, HCN4, HTRA1, CTDSP1, ANO9, TMTC1, ARID3A, FLVCR2, TARDBP, CDKN1B, PPP1R3C,
DMRTC2, PAG1, KDM8, SYT10, INSYN2A, FST, CLPTM1L, TSPAN4, NRROS, UBASH3A, APP, SERINC5, NPY, PLIN2, CTSV, RBM34, ASPDH, PDE4DIP, KDM6B, RASA1, DAPP1, TNRC18, PCDHGA11, GNG4, GJD2,
RAD51D, LTC4S, GRIA4, IQSEC3, PAX6, PHYH, MAVS, COMMD3, NUP98, MMS19, RPS6KB2, TSPAN11, SEC61B, TJP1, MMP25, CD300A, MEIS2, LGALS3BP, PHPT1, SENP7, WLS, ARHGEF1, SPARC, YPEL2, GUCY1A1,
ADAMTS19, DNMT1, PLCE1, CYB5D2, AJAP1, GUCY2F, SLC1A3, MPP2, SNX20, AMELY, ZNF3, UBAC1, HTRA3, URM1, SLC46A3, OR13A1, PHF14, EVA1C, HDAC5, OR9Q1, PADI3, MPEG1, ZNF202, ZBED3, TIAM2,
EML5, CASKIN2, LRP12, IQCK, LYPLA1, FABP12, HCN3, FOSL1, CXADR, COMMD7, DECR1, BICRA, RCOR2, CCDC171, GPAM, VSIG4, PAPOLG, TMEM234, CLN6, CPNE8, AQP7, FOS, PSIP1, FKBP15, DISP3,
OPN1LW, USP21, SH3BP4, EXOC3L2, PBX3, TMEM117, IL1RAPL1, FADS2, CCL2, ZBTB12, PRSS27, TAF6, PPM1E, RETN, PFKFB4, LHFPL2, CABP5, MCMDC2, PTPN13, FSCN1, PLA2G2D, GARIN5A, UBE4A, PDGFD, METTL2A,
MXD3, SEMA3F, ZNF786, CHST11, KLHL31, FCER1G, KCNB2, LMCD1, EPC1, GCM2, DUSP2, SARM1, SCNM1, MED8, DCLK2, GRIP2, AZGP1, KNG1, TMEM106B, RNF215, PHF7, SESTD1, IGFBP2, SUZ12, GDPD4,
CACNG7, RAB37, PEX5, ASIC3, ZBTB48, FOXC1, NHERF1, HMGXB4, DTX3, TNFAIP2, FRYL, GLDC, FHIP2A, PHF2, EPB41L2, ESYT2, CCL24, NRIP3, ID3, SP2, IFIT2, ALG8, GSE1, KMT2C, NFATC1,
TCIRG1, SYK, TEX55, IPO13, RSPO3, CYP24A1, CTTNBP2NL, SLC22A13, C1QTNF9B, TIMP3, ADGRF4, NUMB, SACK1B, ACKR5, TAX1BP1, ACVR1, GGPS1, EIF2AK2, XPO5, SNAPIN, IL17D, ZC3H11D, SLCO1B3, ANO4, BRF1,
APOA1, PRR23A, PLSCR4, ROBO2, C20orf141, REG3G, SVBP, SON, ORMDL1, TOP2B, PRXL2A, NUF2, NUP188, BNIP5, PNISR, OR52J3, CUL2, IL1B, NPR1, PTGES, UMPS, SNX24, RLBP1, TIMP2, SPMIP10,
SRSF9, RDH16, TRMT9B, DGKE, ANKRD45, TASOR, GABRB3, SREBF1, CSN3, CPNE4, COLEC12, CNOT3, CDIN1, PIK3IP1, INSM1, FXR2, GALNT14, DSCAML1, RALGAPA2, SH3RF1, CCNT2, PPT2, PDE5A, ZRANB1, RRH,
PRKG2, P3H2, VASN, BRWD3, ERLIN2, DACT1, PCDHGA10, CD38, SRGAP3, RASIP1, GSTCD, PLCXD2, PRSS36, ITGAL, IHH, ZNF583, ADGRG1, ACSBG1, CCNJ, BCL2, CDCA8, RNF214, APOA2, LYG1, SLC18A1,
MKRN3, SLC35D4, EHMT1, SLC16A4, PLEKHM3, CDK2, CDK5RAP1, RASAL3, CST3, BGN, TP53I11, ETFDH, NUP54, FGF12, MED26, ZBTB7B, CYP21A2, NEUROD2, AMPD2, PDGFB, COL5A2, PTGS2, RTL4, SEMA3C, MYBL2,
OXSR1, CBLL1, TTLL1, LYPD4, PURG, SUSD4, GARIN2, LY86, CD2, PCDH20, XAB2, UQCC6, SMARCC2, CHERP, RPL13, KDM5B, FAT4, ANTXRL, HHEX, OR4Q3, KXD1, HORMAD1, POLR2A, CASK, PCDHGC3,
NIFK, NCOR2, RNF223, CYP11A1, ZNRF1, TRMT11, SLC4A4, UBR3, ZNF518B, TSC22D1, GRXCR2, ADHFE1, NOTCH2, BTG4, SLC67A2, TAF12, NWD1, SMARCE1, WHRN, KDM5D, KLF3, ZHX2, LIX1, PCGF2, PHF6,
IMPG2, STOML3, SLC16A8, KLHL5, CCDC33, DPP3, BAG4, CD93, FHIP2B, FHIT, RIPOR3, RAB12, CARMIL1, EGLN3, MED13, STXBP2, RPP21, TGM4, CELSR3, ZNF804A, KLHL41, CTDSPL, LOC102288414, PLA2G2E, TREX1,
PHF12, RPA3, APOC2, SLC25A35, PROK2, SLC35A1, DPF1, GSTM5, MAML3, OR4E2, CD14, ZC3H7B, PFKFB2, ATF6, UBN2, HIPK2, PIGN, POLB, DHX40, DVL2, RAPGEFL1, SLC25A23, CTBP1, TMEM52B, VPREB3,
TP53BP2, RPRD1B, OTOL1, KHK, RAB11FIP4, SEC16A, FBXL19, LY6G6C, MORC1, ZFP3, GOT1L1, KLHL32, SLC2A4, TIPE2, ATG9B, IGLON5, TLCD3B, PFN4, FADS1, ACAP1, ARHGEF12, PCDHGA9, MBD4, SLC26A9, CASR,
GID4, PSORS1C2, CNTNAP3, ARRB1, SS18, ITGAM, IRGC, SPTSSB, THEM5, MASP2, CHST4, REEP6, TESK1, FADD, CDK2AP2, MED25, SERPINB12, SORCS2, RAI2, RELN, ADAM10, IFNA4, USP19, CD63, TAB1,
SWSAP1, RAP1GAP2, DOCK10, IBSP, CNRIP1, FBXL7, PLEKHA2, TMOD3, CAPN6, SEMA4B, PRDM16, LOC100506944, GARIN5B, SLC31A2, RGL3, NFATC3, ANKRD23, ADAM32, WNK4, RMP64, NR2F1, TXN2, HOXD12, SOX14, NAB2,
ING3, CTSS, CASTOR2, HYAL4, PPIB, SNAI1, PMEPA1, ERVFRD-1, VWA1, WIZ, CTSK, ZC3H4, NAV2, SLC25A19, EYA3, ZBTB14, DIO2, ARV1, SVIL, IRX4, NEU1, HOXC13, SLC25A10, PCDHB5, TLR6,
FMN2, HENMT1, NUP107, SLC16A11, GSAP, IL25, DDIT3, DLX1, HPGDS, UBE2D3, SOD3, NELFE, SEC14L1, SLC25A18, HYAL3, CEP120, ADAM12, KLHL22, TMEM37, RFX1, LIMS2, TMEM169, H1-0, IGDCC3, RAD17,
ZCCHC24, KCTD12, SCARA5, ITIH5, THAP2, PLA2G3, PHF3, BCL6, TUSC2, ADCY4, TMEM163, PDE1C, PPP4R1, PADI4, SOX8, RALB, IL1RN, VASH2, BMP6, POLR3B, CARD6, MZT2A, ARFRP1, PCDHA6, REC8,
ZCCHC8, DCX, KCTD15, TMT1B, C1orf159, TSLIG3B, IFITM3, PIM1, ZNF219, CRABP2, TMEM100, EMP2, CCDC122, CDH20, PCIF1, SLC10A3, ZSCAN12, SMIM3, TTYH3, TMEM35A, CCND1, PICK1, KIF23, CHST14, RPP25L,
COMMD1, YES1, SPATA20, UGT2A1, DUSP7, PNLIP, ANKRD6, DNAL4, CSNK1A1, CXCL14, MPST, DNMT3L, WIPI1, MORC2, DCAF17, USB1, KITLG, TMPRSS12, EOGT, LRRC2, ADGRE1, CMTM3, FBXO7, PUM2, IER5L,
VIM, CALB2, MRGPRX3, PEX26, C9orf43, RNASE10, TAFA3, ANGEL2, SEMA3E, CRHR1, C11orf24, TUBGCP4, ANXA6, TGIF2, IST1, SPATA31G1, LAPTM4B, BPTF, CTLA4, ABHD2, GGT1, CSF2RA, ADAMTSL1, BTG1, AQP1,
SPMAP2L, GREM1, SLC9A5, HIF3A, ETNPPL, IBTK, TMEM128, CDK11A, IL2RA, RGR, RTBDN, LYSMD3, IL13RA2, BAMBI, MXD4, ST7, MAF1, CCDC80, CNTFR, HOXA10, TMEM109, ZFYVE1, ARX, NYX, MAST3,
DOCK7, MYB, GRIK5, LCN8, HSPA12B, YWHAE, ARHGDIB, CDC37, HDDC3, ADARB2, SMOC1, CNOT9, WBP4, SLC25A40, BCL6B, GFY, SOS1, CFB, GBE1, PCYT2, JUP, SOST, CCNK, CD79A, DFFB,
KHSRP, NIPBL, RADIL, CAPN13, MKNK2, KCNA4, EFS, OR11A1, GLI1, SLC1A5, TIMM13, TRERF1, TIE1, SLC22A25, MYBPC1, STKLD1, TRPM5, SAXO2, LGR4, TP53INP1, EPYC, CD3G, SFI1, SRRM4, GUSB,
PTGDR2, F2, PTPRZ1, COA8, PRRG2, PNMT, HSD17B14, ZBTB45, OLFML1, MUC15, CENPI, LRRC63, ABHD12B, KLHL29, SNRK, CSK, SMOX, POSTN, LHX9, GRM1, SP3, NTPCR, ABHD13, GDF1, EYA2,
PRUNE2, PAK4, HOXD3, TNFRSF13C, AAR2, HTR5A

Genes (402):
ZNF616 SLC17A4 GPRIN3 DVL1 AFF3 MIB2 SLC71A1 EPHB2 PGLYRP1 FRMD5 OGFOD1 PPID PTPRCAP KPNA3 SLC35H1 ROCK2 HPCA FAM135B CDC5L TAPT1 AGRN CHRNA4 APBB1IP SRP54 ATPSCKMT
KDELR2 PGLYRP3 EPS8L1 CERS3 RABEPK BLOC1S6 FBXL18 PDCD6IP GJD3 SSBP3 MAP4K2 MEGF8 EPPK1 GSKIP CYP8B1 TAF9 TDRP AGTPBP1 OR52D1 BEND6 SUPT3H IL10RA INTS3 EIF4G3 ANKRD44
RLN3 TPH1 LOXL4 TRAIP PDLIM1 RPL26 TIMM8B HTR1B SAMD11 ATMIN KAZN CD274 CHMP6 RGS18 ATL1 SLC6A18 LTN1 TFR2 MAP2K3 KLHDC10 MRPL22 MPDZ ADGRL3 TMEM72 FADS3
ALG6 COLEC11 EPHA8 TACR1 TBL3 HMX3 ALAS2 RPS4Y1 SSTR1 E2F2 IL4R SGTB BATF BAX AKIRIN1 WNT9A MMAA DOP1B RPH3A ECE2 SDR39U1 VPS41 CDH7 CHRD SRI
CER1 CYFIP2 AURKA TOX ELK1 CEP15 LOC100129361 VTI1B KIFC2 RAMP3 GDF5 LHX1 ARRDC3 SLC39A11 RPS7 PANK4 LAMP3 HTR2C USP25 NCAPH2 RAB9B CFAP70 RTP4 FAM110C GDPD2
PTPN5 TSEN15 RPH3AL EDF1 MARCHF5 CEACAM1 STAT5A POT1 TRAPPC3L ECEL1 TMEFF1 SGK1 SLC30A7 TDRD1 NRF1 PEMT UNC5A GPR176 CLEC4M TMC6 DRC2 AGPAT4 CCDC136 KAT14 SKP1
POLR2F SIRAL2 SMPDL3B HERC2 MPC2 ZDBF2 CFAP20 RNF130 AKAP6 FAAP100 TMED1 SLC25A43 PGM2L1 LOXL2 PALS1 EXOG SSR1 TBATA MAP3K5 ENDOD1 PRPF4 BIVM TAF1A SIAE SULF1
RP9 AP3M1 CPT1C SAMD7 EPHB6 APOBR CFAP52 CHP2 ZCWPW2 ABCA3 LYPD6 RRAGB G3BP2 NDUFA12 UBFD1 DNAJC25 TMEM63C NUDCD3 AGPAT2 C18ORF21 RRAGC CNTNAP1 DKK2 KIAA1549L NECTIN4
DPYSL4 ATP5MC1 RAB24 TRAPPC12 PDCL3 COX16 SIPA1L3 RANBP1 PPWD1 ACTR3 TRPV6 MPHOSPH6 TRIM3 COG7 EPHA4 RCHY1 FDX1 HSH2D FAM120B DUSP26 MRPL37 WSB2 CAB39L DDX39A TEKT4
NCKAP1 ATP5IF1 SEMA4F CFAP43 SMIM5 NYAP1 NIT2 PRAF2 STIM1 TEKT3 ADNP2 SUMO3 SLIT2 CAMK1G TATDN3 LGALS1 MCAM TOR1AIP2 YARS2 CNN1 DSG3 ARMC6 ZZZ3 ATP8A2 NEFL
FGFR4 WASHC3 DLL4 TMEM67 BIN1 CACNA1B ZNF593 GRK5 MRPS18A COPG2 C1orf216 ZDHHC20 UIMC1 SLK ARMCX1 GUK1 RNASE11 TERF2IP LSS ANLN OSBPL10 MED20 KREMEN2 EML1 NCALD
IFT22 CSRP1 USP14 GALNT9 CEP250 MAP3K8 MFSD1 SCN4B BST1 NGFR ADAM9 FAM161A NCKIPSD SST OPRL1 CEP57 TRAPPC6B HSD11B1 RXFP2 ALDH18A1 LDAH SLC26A1 AKAP14 SLC30A9 ACKR3
GOSR1 RPS20 PITRM1 STX18 ELOVL7 ZNF706 GMPPA KIF15 C14orf39 GREM2 RGS2 TNK2 PSEN1 PHYHIP PAQR7 ATP13A3 FAR1 MTF2 GMFB TSPAN6 ME1 GSK3B A1BG ATG16L2 NIPA1
SEM1 TELO2 EI24 PRXL2B CTPS1 KLHL26 NEU4 EMC4 SECISBP2 MCAT PSMB1 FLNB USP20 MAEA ABLIM2 RHBDD2 TAC1 CHRNA1 PSMB7 ARL1 INIP PTTG1 MAPK8IP1 CUTC BIRC2
NOP56 NUDT11 LTA4H HSPBP1 OVCH2 IGFALS SMARCA2 KLHL11 ACTR2 AKAP11 RAB6B PHKG1 NPAS1 NOP58 PHKG2 PHAF1 ATG4B ST3GAL5 UBXN10 RPL10 ZZEF1 MORN1 APMAP LIMK1 GYS2
GABRG1 QTRT2 BCAM BOD1L1 POLE3 GLOD4 PTPN18 DDX42 KCTD10 ETFA RUVBL1 CD99L2 RBMS3 CTTN CRK CDH8 SYT15 GABBR2 SCHIP1 PYROXD2 NUP155 FASTK DAD1 SLC44A2 AGFG1
TM2D3 GSS
